Organism: Homo sapiens
Source: Harmonizome dataset Pathway Commons Protein-Protein Interactions
Set type: interacting protein
Association: protein-protein associations from low-throughput or high-throughput protein-protein interaction data
Measurement: association by data aggregation

Genes (729):
ASNS, RPL18, E2F5, RPS13, EIF4H, YWHAQ, NR2C2, MCM3, EZH2, EIF3K, RPL14, RAD9A, MCMBP, VCAM1, AP2B1, NAA38, H2BC5, HBG2, FLOT1, RPS9, H3C2, SDHB, AP2S1, PUM1, MACROH2A1,
YARS1, LYPLA1, EBNA1BP2, ILF2, ACTR3, RPS15A, DDX18, DDX6, PSMC6, RPS27, ENO1, LDHA, SNRPF, SH3KBP1, XPO1, TRAP1, RPL38, UBE2O, MIF, STAT3, CCDC6, SLC2A1, SYNCRIP, RAE1, H3C15,
PTBP1, NONO, SMCHD1, DDX5, RPS3, HNRNPR, EIF4G2, RPS4X, PNP, PHB2, DDX17, NRF1, HDAC1, HMGB2, YBX1, EDC4, ATP5PO, PCBP2, EIF4A3, SART3, CCT4, CBX5, RAN, CBX3, H2BC11,
LTV1, YWHAB, PHGDH, ANXA2, VAPA, CHEK1, HUWE1, RNF2, AFDN, MTHFD1, KNL1, MATR3, U2AF2, NDUFS3, CD2AP, KRT10, RPL5, ZFP57, TOP1, PTGES3, ATP5F1B, PPM1G, DBN1, PSMB1, HELLS,
PRKDC, ESF1, DDX39B, PSMA5, RPL3, HNRNPM, S100A7, MARS1, SIRT7, DIMT1, HDAC3, NAT10, TTC9C, MAPK1, SUMO3, CTBP1, EIF4A1, TUBB6, GART, HNRNPU, SEC61B, EIF4G1, PSMB6, PPIL1, TBC1D15,
NQO1, ALYREF, LMNA, TLN1, MBD3, VAMP8, DCAF12L2, MYL6, YWHAG, RPSA, YWHAE, APOE, TARS1, NUDT21, GSTK1, RPL13A, SEC24C, DHX30, SUV39H1, SNRPD1, RB1, RPL11, HSPA8, H2AC20, AHDC1,
KRT1, ZMYM4, PKM, RPLP0, NUP93, MACF1, RPL7, BYSL, CAD, SFPQ, TOP2A, SMARCA4, SRSF1, PRDX3, CSNK2B, TUBB, UPF1, ACO2, CCT3, COASY, RELB, HADHA, RPS26, ILF3, PRMT1,
RPL4, NUMA1, HSPA5, DIAPH1, AK2, RACK1, HSD17B10, STAT5B, IGHG1, DDX3X, CEP135, NUDC, SRP14, CSE1L, CNOT1, AP2M1, PRDX2, SAR1B, HSPD1, ESR1, H2AC4, PPP1CB, PPP1R3A, HBE1, RPS16,
KAT2B, SUZ12, RUNX1T1, VCL, RPS20, PCM1, TTLL12, KRT18, HMGA1, AIMP2, ITGB1, RPA1, H2AC14, H2AC7, GMPS, HLTF, DNMT3A, HIP1, RPL12, CTSH, PAFAH1B3, HBA2, CCT6A, VDAC2, NAPA,
DNMT3B, RPL32, H1-2, KRT16, CYCS, H3-4, BABAM1, NTPCR, H2BC21, TFRC, PAICS, UBL5, FUBP1, LMNB1, EIF4B, ANKRD17, VIM, LONP1, ERLIN1, H2AC6, HNRNPA2B1, CBX6, LARP1, CRKL, FLNA,
FUBP3, HNRNPA3, MRTO4, IGF2R, DDX42, RAB5C, RBBP4, H2BC13, CDK5, PRPF8, DYNLL1, XPO5, EPS15, G3BP1, ACP1, PPP1CC, GTF2B, ATXN2L, RPL35, MECP2, MYBBP1A, NCOR2, PPIH, PPIL4, AGFG1,
RPS5, MTA1, MCM2, IGF2BP2, MCM4, HSPB1, SCAP, DAZAP1, SDCBP, RPL23A, RFC4, HMGB1, RBM4, RPS7, SRP68, SLIRP, CAPRIN1, E2F1, RAVER1, H1-4, ABRAXAS2, CIRBP, MRPS23, RAP1B, FERMT3,
EEF2, GNL3, PCNA, CTSD, AKR7A2, STMN1, RGS6, PRDX6, RPS19, ACAT1, PSMA3, EIF3C, CBX1, RPL21, FBXO38, KPNA2, CAPN1, HBG1, HNRNPA0, FARSB, CDK2, CHAF1A, IGF2BP3, TCP1, DARS1,
MOV10, DCAF4, ELP4, CHMP2A, ZNF33A, H2BC12, IARS1, HDAC2, CSNK1A1, RPS23, SF3B3, IST1, GANAB, NOA1, ARPC4, HBZ, BUB3, NR2C1, ERCC6L2, RAB35, ATAD3A, EIF2S1, EPN1, RPS11, IPO7,
LAS1L, STON2, RPS14, SYK, SRM, RPL36, PDCD10, RAC2, RPL10A, EIF3B, EIF3I, BLVRB, DRG1, AKT1, ULK2, GSK3B, KRT2, PRRC2C, YES1, ITGA4, CLTA, CEP350, KHSRP, PSMC5, DYNC1H1,
PRPF3, MSN, NUP188, ANKHD1, RTL9, DHX16, EIF4E, SCML2, SMARCA5, RPS27A, IQGAP1, RPL17, RBM14, PICALM, PIN1, HSPA4, EFTUD2, TIAL1, ACTN4, ZNF33B, YWHAZ, FSCN1, CAPZB, MDH2, TMPO,
USP14, NAA15, HIP1R, HNRNPH3, PABPC1, RANBP1, PSMD12, RPL22, RPL13, TSG101, ITGA5, PCBP1, DMAP1, WDR36, GSTP1, TRIM27, BPTF, KRT8, ACTR2, GLRX3, SNRPD3, MACROD1, SRSF9, TUBB4B, RPS25,
SNRPG, RSL1D1, RAB10, PABPC4, UHRF1, VARS1, UHRF2, HSP90AA1, XRCC6, CPSF7, NUP210, YTHDF2, CACYBP, SETD7, H2AC19, H1-10, SRSF6, KIF3A, PPA1, TNPO1, H2BC9, SP1, AARS1, PSMD9, GALK1,
HNRNPK, RPL26, PDHA1, EIF3D, SLC25A5, H4C6, KRI1, H2BC1, TXN, EIF3A, EPRS1, H2AB1, MAP4, ELAVL1, HNRNPA1, PES1, H1-5, H2AX, PSMD11, HEATR1, NUP155, PMVK, SEPTIN7, RPL15, PTPN23,
CLTC, RUNX1, FLNC, RALY, H2BC14, AP2A1, NDUFA2, PIK3R2, UBC, ATP5F1A, MTA2, CHD4, ACSM3, MBD2, RAC1, HP1BP3, H2BC26, CCT2, CBL, UBAP2L, SPTBN1, HNRNPDL, ARPC3, DDX1, TRIP12,
H2AZ1, CCAR1, BABAM2, VASP, QARS, RBL2, EED, TP53, CCT8, MCM5, TRIM28, H3-3A, BRCC3, EEF1D, RBMX, RAP2B, SDHA, DNM2, KIDINS220, ESYT1, CCT7, SNRPD2, RPS24, TOMM34, RPL28,
PSMA1, H2BC15, MRPL19, NUP214, RCC2, RPL6, VTA1, STOM, PSMD13, GCN1, PFN1, PSMA6, HNRNPL, LRRC59, ALDH18A1, NPM1, EIF3L, SCRIB, CCND1, AKAP1, PFKP, SP3, PPP1CA, PDCD6IP, HNRNPD,
RPS10, TIA1, RPL10, LGALS1, HNRNPC, HK2, MCM7, SUMO2, PTPN11, KRT19, EEF1E1, SIRT1, DECR1, HSP90AB1, GOLGA7, HNRNPAB, SSB, MYO18A, POLD3, GNB1L, CAPNS1, PPP2R1A, DNAJC7, PPT1, MTREX,
PSMA7, SEC31A, ACTC1, RPL7A, RCC1, LARS1, GTF2I, ZYX, PI4KA, EPS15L1, IPO5, GADD45A, TFAM, APRT, PPID, NUP205, TCERG1, SRP9, HNRNPF, DAXX, PCMT1, PSMA4, TARDBP, ARL2, PHF5A,
TAGLN2, BOLA2, MDN1, EIF3E, DDOST, UBE2NL, EMD, NDUFS1, CNBP, RPL30, WT1, RPS2, PARP1, UBE2M, SF1, NOP56, USP19, YLPM1, RARS1, INPPL1, PSMD3, KRT6A, RPS6, LRPPRC, UTP18,
HSPA1B, PFDN2, CLIC1, RPL27A, PYCR1, DDX21, SNRNP200, PRMT5, UBR4, RPS8, RING1, LDHB, CDK1, LSM3, ETF1, RPL19, NRIP1, S100A8, KDM1A, PGAM5, ATP5ME, HSPA9, GAPDH, RPL31, SNRPA1,
NUCLEOLIN, RPS28, MYL4, HSPE1, RUVBL2, GP1BB, XRCC5, NACA, ARF5, KIF20B, PCLAF, EEF1B2, FBL, H2BC12L, CHMP4B, CFL1, CXXC1, RBM3, GRB2, RPL8, TOPAZ1, PHC2, PLEC, IMMT, SSRP1,
FUS, RPS3A, MTOR, VDAC1, SNU13, SND1, PPIA, NUP98, MYH9, ANXA1, SARS1, BAZ2A, H2BC17, ABCE1, PSMB2, FKBP4, PSME3, TCF3, ESD, RAD17, MBNL1, CORO1C, EHMT2, KIF2C, H2BC3,
PSMD2, USP7, RPS6KA6, KHDRBS1, RPL18A, NSUN2, VCP, MYH10, DACT1, RPS18, UCK2, SNRNP70, ITSN2, MEMO1, GNAI3, FASN, HNRNPH1, H2BC7, SNX3, RPS21, IGF2BP1, BRWD1, KAT5, DOCK7, ADAMTSL4,
CHCHD3, ZNF207, MCM6, QKI

Gene list: DNMT1
DNA (cytosine-5-)-methyltransferase 1. DNA (cytosine-5-)-methyltransferase 1 has a role in the establishment and regulation of tissue-specific patterns of methylated cytosine residues. Aberrant methylation patterns are associated with certain human tumors and developmental abnormalities. Two transcript variants encoding different isoforms have been found for this gene. [provided by RefSeq, Aug 2008] (NCBI Entrez Gene Database, 1786)
Link: http://www.ncbi.nlm.nih.gov/gene/1786
